FBXO5 (Homo sapiens): relations recorded in curated interaction databases

FBXO5 interacts with ACE2 (BioGRID) [PMID 37499664]; ACTB (BioGRID) [PMID 34079125]; ANAPC1 (IntAct/DIP/BioGRID) [PMID 16921029, 26083744, 33961781]; ANAPC10 (IntAct/DIP/BioGRID) [PMID 23708001, 26083744, 33961781]; ANAPC11 (IntAct/DIP/BioGRID) [PMID 16921029, 26083744]; ANAPC13 (IntAct/DIP/BioGRID) [PMID 26083744, 28514442, 33961781]; ANAPC15 (IntAct/DIP/BioGRID) [PMID 26083744, 26496610, 33961781]; ANAPC16 (IntAct/DIP/BioGRID) [PMID 26083744, 33961781, 35271311]; ANAPC2 (IntAct/DIP/BioGRID) [PMID 16921029, 23708001, 26083744, 33961781, 34079125, 35271311]; ANAPC4 (IntAct/DIP/BioGRID) [PMID 16921029, 25750436, 26083744, 33961781, 35271311]; ANAPC5 (IntAct/DIP/BioGRID) [PMID 16921029, 26083744, 33961781]; ANAPC7 (IntAct/DIP/BioGRID) [PMID 16921029, 26083744, 33961781]; BACH1 (BioGRID) [PMID 31257023]; BARD1 (BioGRID) [PMID 23086937]; BRCA1 (BioGRID) [PMID 23086937]; BTRC (IntAct/BioGRID) [PMID 12791267, 15469984, 25900982, 26091241, 28514442, 33961781]; CDC16 (IntAct/DIP/BioGRID) [PMID 16921029, 20360068, 26083744, 26496610, 33961781, 35271311]; CDC20 (BioGRID/HPRD) [PMID 11751633, 11988738, 25750436]; CDC23 (IntAct/DIP/BioGRID) [PMID 16921029, 23708001, 26083744, 26496610, 33961781, 35271311]; CDC26 (IntAct/DIP/BioGRID) [PMID 20360068, 26083744, 33961781, 35271311]; CDC27 (IntAct/DIP/BioGRID) [PMID 16921029, 17719540, 18662541, 21454540, 23708001, 26083744 and 3 more]; CDK1 (BioGRID) [PMID 21454540]; CHMP4B (IntAct/BioGRID) [PMID 26496610]; CUL1 (BioGRID) [PMID 29103612]; CUL3 (BioGRID) [PMID 35563538].
FBXO5 interacts with DHX16 (BioGRID) [PMID 33961781]; E2F1 (BIND) [PMID 12808131]; ENO1 (BioGRID) [PMID 22658674]; EVI5 (IntAct/BioGRID/HPRD) [PMID 16439210]; FBXW11 (BioGRID) [PMID 12791267, 22017875, 25332235]; FZR1 (IntAct/DIP/BioGRID/HPRD) [PMID 11751633, 11988738, 16921029, 23708001, 26083744, 28514442 and 4 more]; GMNN (IntAct/DIP) [PMID 23708001]; KIF2C (BioGRID) [PMID 33961781]; KRAS (IntAct/BioGRID) [PMID 30194290]; MAX (BIND) [PMID 12808131]; MOV10 (BioGRID) [PMID 22658674]; MYC (BIND) [PMID 12808131]; NRAS (IntAct) [PMID 30194290]; NXF1 (BioGRID) [PMID 22658674]; PLK1 (IntAct/BioGRID) [PMID 15469984, 16439210]; RIOK2 (BioGRID) [PMID 33961781]; SHMT2 (BioGRID) [PMID 22658674]; SKP1 (BIND/IntAct/BioGRID/HPRD) [PMID 10531035, 17380122, 17463251, 27705803, 31130363, 31257023 and 3 more]; SPDL1 (BioGRID) [PMID 30258100]; SPSB4 (BioGRID) [PMID 33961781]; SRC (BioGRID) [PMID 20717963]; TAF1 (BIND) [PMID 12808131]; TPM3 (IntAct/BioGRID) [PMID 21988832]; TRIM66 (BioGRID) [PMID 31753913]; UBE2S (IntAct/DIP/BioGRID) [PMID 23708001].
FBXO5 is in a complex with CUL1 (IntAct) [PMID 14681455, 15520277, 34445249, 35634770]; RBX1 (IntAct) [PMID 14681455, 15520277, 34445249, 35634770]; SKP1 (IntAct) [PMID 14681455, 15520277, 34445249, 35634770].